Organism: Xenopus laevis
Source: Alliance of Genome Resources disease annotations
Evidence codes: IEA electronic annotation

Associated genes (1):
- crppa.L (CDP-L-ribitol pyrophosphorylase A L homeolog): implicated via orthology, IEA based on CRPPA (Hsa)

Disease: congenital muscular dystrophy-dystroglycanopathy type A7
A congenital muscular dystrophy-dystroglycanopathy type A that has material basis in homozygous or compound heterozygous mutation in ISPD on 7p21.2-p21.1.
Identifier: DOID:0111234
Synonyms: congenital muscular dystrophy-dystroglycanopathy A7; congenital muscular dystrophy-dystroglycanopathy with brain and eye anomalies, type A7; MDDGA7; muscular dystrophy-dystroglycanopathy (congenital with brain and eye anomalies), type A, 7; Walker-Warburg syndrome or muscle-eye-brain disease, ISPD-related
Parent terms: is a congenital muscular dystrophy-dystroglycanopathy type A
